# histone H3S10 kinase activity

Organism: Macaca mulatta
Source: Gene Ontology annotations
Aspect: molecular function
Evidence codes: IEA electronic annotation

Catalysis of the reaction: histone H3-serine (position 10) + ATP = histone H3-phosphoserine (position 10) + ADP. This reaction is the addition of a phosphate group to the serine residue at position 10 of histone H3.

Genes annotated directly (3):
- RPS6KA4 (ribosomal protein S6 kinase A4): enables, IEA
- RPS6KA5 (ribosomal protein S6 kinase A5): enables, IEA
- VRK1 (VRK serine/threonine kinase 1): enables, IEA

Identifier: GO:0035175
Synonyms: histone kinase activity (H3-S10 specific); histone serine kinase activity (H3-S10 specific); histone-serine kinase activity (H3-S10 specific)
Parent terms: is a protein serine/threonine kinase activity; is a histone H3 kinase activity
